Organism: Saccharomyces cerevisiae S288C
Source: Gene Ontology annotations
Aspect: cellular component
Evidence codes: IBA biological aspect of ancestor; IDA direct assay; IEA electronic annotation

Genes annotated directly (7):
- SEC13 (GTPase-activating protein SEC13): part of, IDA PMID:11823431; IDA PMID:18046406; IBA
- NUP133 (Nup133p): part of, IDA PMID:11823431; IDA PMID:18046406; IBA
- NUP85 (Nup85p): part of, IDA PMID:11823431; IDA PMID:18046406; IBA
- NUP145 (nucleocytoplasmic transporter NUP145): part of, IDA PMID:11823431; IDA PMID:18046406; IDA PMID:9305650
- NUP120 (Nup120p): part of, IDA PMID:11823431
- SEH1 (Seh1p): part of, IDA PMID:11823431; IDA PMID:18046406; IBA; IEA
- NUP84 (Nup84p): part of, IDA PMID:11823431; IDA PMID:18046406; IBA

GO term: nuclear pore outer ring
A subcomplex of the nuclear pore complex (NPC) that forms the outer rings of the core scaffold, a lattice-like structure that gives the NPC its shape and strength. In S. cerevisiae, the two outer rings each contain multiple copies of the following proteins: Nup133p, Nup120p, Nup145Cp, Nup85p, Nup84p, Seh1p, and Sec13p. In vertebrates, the two outer rings each contain multiple copies of the following proteins: Nup133, Nup160, Nup96, Nup75, Nup107, Seh1, Sec13, Nup43, Nup37, and ALADIN. Components are arranged in 8-fold symmetrical 'spokes' around the central transport channel. A single 'spoke', can be isolated and is sometimes referred to as the Nup84 complex (S. cerevisiae) or the Nup107-160 complex (vertebrates).
Identifier: GO:0031080
Synonyms: Nup107-120 complex; Nup107-160 complex; Nup84 complex
Parent terms: is a nuclear protein-containing complex; part of nuclear pore
